Gene list: MP:0000245 abnormal erythropoiesis
Species: Mus musculus
Database: Enrichr library MGI Mammalian Phenotype 2017
Set type: genes associated with a phenotype

Genes (107):
Abcb6, Ahsp, Ank1, Ar, Arid3a, Atp4a, Bcl11a, Brd1, Cbfa2t3, Ccbe1, Ccne1, Cd47, Cdc25a, Cdk5rap2, Chd2, Cpeb4, Dido1, Dnase2a, Dyrk3, E2f4, Egr1, Eif2ak1, Epb41, Epor, Epo,
Etv6, Exoc6, Fech, Flvcr1, Gata1, Gata2, Gfi1b, Hba, Hbb-b1, Hk1, Hlx, Hmgb3, Hoxb6, Ifng, Ikzf1, Il6st, Inpp5d, Irf8, Jak2, Jak3, Jarid2, Jmjd6, Kat6a, Katnb1, Kit,
Kitl, Klf1, Klf13, Lcn2, Lhx2, Lig1, Mapk14, Mir144, Mir451a, Myb, Ncor1, Nfe2l1, Nfkbia, Nmnat3, Nprl3, Pgm3, Picalm, Pik3r1, Pim1, Pklr, Pknox1, Pou2f1, Ppp1r15a, Prdx2, Prkab1,
Ptpn2, Ptprc, Rapgef2, Rasa3, Relb, Rps7, Runx1, Safb, Samd9l, Senp1, Slc19a1, Slc19a2, Slc20a1, Sos1, Sp3, Spi1, Spta1, St6galnac2, Steap3, Tal1, Tcea1, Tfrc, Tgfbr2, THUMPD3-AS1, Tmem14c,
Tmod3, Ulk1, Uros, Vhl, Blm, Wdr1, Zfpm1
